Late type I alveolar pneumocyte, Lung
Mus musculus, CellMarker 2.0

Papers: Inflammatory Signals Induce AT2 Cell-Derived Damage-Associated Transient Progenitors that Mediate Alveolar Regeneration. Cell stem cell 2020 (PMID 32750316)
Tissue: Lung
Condition: normal

Marker genes (1):
- Hopx (HOP homeobox): experiment (PMID 32750316)
